N-acylsphingosine amidohydrolase activity
Drosophila melanogaster, Gene Ontology annotations

Catalysis of the reaction: an N-acylsphing-4-enine + H2O = a fatty acid + sphing-4-enine.

Identifier: GO:0017040
Parent terms: is a hydrolase activity, acting on carbon-nitrogen (but not peptide) bonds, in linear amides
Aspect: molecular function
Evidence codes: IBA biological aspect of ancestor; IDA direct assay; IEA electronic annotation; IMP mutant phenotype

Genes annotated directly (1):
- CDase (Ceramidase): enables, IDA PMID:12153720; IDA PMID:12637747; IDA PMID:18184565; IMP PMID:21148295; 2 more

Shown not to apply (1):
- bwa (brain washing): enables, IDA PMID:21148295; IMP PMID:21148295
